PLCB1
Homo sapiens, miEAA, miRTarBase mature

microRNAs (10):
- hsa-miR-223-5p
- hsa-miR-297
- hsa-miR-30c-5p
- hsa-miR-423-5p
- hsa-miR-4325
- hsa-miR-501-3p
- hsa-miR-502-3p
- hsa-miR-511-3p
- hsa-miR-567
- hsa-miR-6867-5p
